GOBP_NEGATIVE_REGULATION_OF_TOLL_LIKE_RECEPTOR_SIGNALING_PATHWAY
Mus musculus, MSigDB 2026.2.Mm, GO biological process

negative regulation of toll-like receptor signaling pathway

Exact source: GO:0034122

Members (28):
Gps2 Irf4 Akt1 Smad6 Tgfb1 Smpdl3b Smurf1 Gpr108 Tyro3 Lrrc14 Ptgs2os Cd300a Ikbip Nfkbil1 Arrb2 Trim30a Rnf115 Pdpk1 Cactin Nlrp6 Ywhae Irak3 Sarm1 Otud4 Cd300lf
Pik3ap1 Smurf2 Lgr4
